NONHSAG034166
Homo sapiens, miEAA, NPInter mature

microRNAs (9):
hsa-miR-185-3p, hsa-miR-382-5p, hsa-miR-4306, hsa-miR-4458, hsa-miR-4500, hsa-miR-4644, hsa-miR-501-3p, hsa-miR-502-5p, hsa-miR-665
